# absent gonadotrophs

Organism: Mus musculus
Source: Mouse Genome Informatics, Mammalian Phenotype annotations of single-gene genotypes

absence of the anterior pituitary cells that can produce both follicle stimulating hormone (FSH) and luteinizing hormone (LH)

Genes whose perturbation gives this phenotype (1):
- Pitx2 (paired-like homeodomain transcription factor 2): Pitx2<tm1Sac>/Pitx2<tm1Sac> PMID:11807026

Identifier: MP:0008336
Synonyms: absent gonadotrope; absent gonadotrophic hormone secreting cell; absent LH-secreting cell
Parent terms: is a decreased gonadotroph cell number
